Organism: Rattus norvegicus
Source: Alliance of Genome Resources disease annotations
Evidence codes: IEA electronic annotation

Associated genes (1):
- Ranbp2 (RAN binding protein 2): implicated via orthology, IEA based on RANBP2 (Hsa)

Disease: inflammatory myofibroblastic tumor
A mesenchymal cell neoplasm that has material basis in myofibroblastic cells admixed with inflammatory cells.
Identifier: DOID:0050905
Synonyms: myofibroblastic tumor
Parent terms: is a mesenchymal cell neoplasm
